GO term: liver development
Species: Xenopus laevis
Database: Gene Ontology annotations
Description: The process whose specific outcome is the progression of the liver over time, from its formation to the mature structure. The liver is an exocrine gland which secretes bile and functions in metabolism of protein and carbohydrate and fat, synthesizes substances involved in the clotting of the blood, synthesizes vitamin A, detoxifies poisonous substances, stores glycogen, and breaks down worn-out erythrocytes.
Identifier: GO:0001889
Parent terms: is a gland development; part of hepaticobiliary system development
Child terms with annotated genes: hepatocyte differentiation (1)
Aspect: biological process
Evidence codes: IEA electronic annotation; IEP expression pattern; IMP mutant phenotype

Genes annotated directly (2):
- hhex.L (hematopoietically expressed homeobox L homeolog): acts upstream of or within, IEP PMID:9376326
- sfrp5.L (secreted frizzled-related protein 5 L homeolog): acts upstream of or within, IMP PMID:18981481

Genes annotated directly: acts upstream of or within, IEA (4):
hnf1a.L, hnf1a.S, hnf1b.L, hnf1b.S

Further genes annotated to more specific terms (1):
- prox1.L (prospero homeobox 1 L homeolog)
